carbapenem catabolic process
Pseudomonas aeruginosa PAO1, Gene Ontology annotations

The chemical reactions and pathways resulting in the breakdown of carbapenem.

Identifier: GO:1901768
Synonyms: carbapenem breakdown; carbapenem catabolism; carbapenem degradation
Parent terms: is a beta-lactam antibiotic catabolic process
Aspect: biological process
Evidence codes: IMP mutant phenotype

Genes annotated directly (1):
- PA5542 (hypothetical protein): involved in, IMP PMID:25185138
